homologous chromosome segregation
Xenopus tropicalis, Gene Ontology annotations

The cell cycle process in which replicated homologous chromosomes are organized and then physically separated and apportioned to two sets during the first division of the meiotic cell cycle. Each replicated chromosome, composed of two sister chromatids, aligns at the cell equator, paired with its homologous partner; this pairing off, referred to as synapsis, permits genetic recombination. One homolog (both sister chromatids) of each morphologic type goes into each of the resulting chromosome sets.

Identifier: GO:0045143
Synonyms: meiosis I, chromosome segregation
Parent terms: is a meiotic chromosome segregation; part of meiosis I
Child terms with annotated genes: homologous chromosome pairing at meiosis (23); meiotic metaphase I homologous chromosome alignment (1); chromosome localization to nuclear envelope involved in homologous chromosome segregation (4)
Aspect: biological process
Evidence codes: IBA biological aspect of ancestor

Genes annotated directly (3):
- sgo1 (shugoshin 1): involved in, IBA
- sgo2 (shugoshin 2): involved in, IBA
- XB5905938 (provisional ortholog of PTTG1 regulator of sister chromatid separation, securin): involved in, IBA

Further genes annotated to more specific terms (24):
c4h1orf146, cenpc, fancd2, hormad1, iho1, kash5, LOC116408313, majin, mei4, msh5, psmc3ip, rnf212, rnf212b, six6os1, spata22, syce1, syce2, syce3, sycp1, terb1, terb2, tex11, tex15, trip13
